GO term: NAD+-protein-C-terminal glycine ADP-ribosyltransferase activity
Species: Macaca mulatta
Database: Gene Ontology annotations
Description: Catalysis of the reaction: [protein]-C-terminal glycine + NAD+ = [protein]-C-terminal O-(ADP-D-ribosyl)-glycine + nicotinamide.
Identifier: GO:0140802
Parent terms: is a NAD+-protein mono-ADP-ribosyltransferase activity
Aspect: molecular function
Evidence codes: IEA electronic annotation

Genes annotated directly (1):
- PARP9 (poly(ADP-ribose) polymerase family member 9): enables, IEA
